GO term: adherens junction
Species: Canis lupus familiaris
Database: Gene Ontology annotations
Description: A cell-cell junction composed of the epithelial cadherin-catenin complex. The epithelial cadherins, or E-cadherins, of each interacting cell extend through the plasma membrane into the extracellular space and bind to each other. The E-cadherins bind to catenins on the cytoplasmic side of the membrane, where the E-cadherin-catenin complex binds to cytoskeletal components and regulatory and signaling molecules.
Identifier: GO:0005912
Synonyms: cell-cell adherens junction
Parent terms: is a cell-cell junction
Child terms with annotated genes: spot adherens junction (1); zonula adherens (3); MPP7-DLG1-LIN7 complex (4)
Aspect: cellular component
Evidence codes: IBA biological aspect of ancestor; IEA electronic annotation; ISS sequence or structural similarity

Genes annotated directly (9):
- DSG3 (desmoglein 3): located in, ISS
- MICALL1 (MICAL like 1): is active in, IEA
- CDH1 (cadherin 1): is active in, IBA | located in, IEA; ISS
- PACSIN2 (protein kinase C and casein kinase substrate in neurons 2): is active in, IEA
- PALS1 (protein associated with LIN7 1, MAGUK p55 family member): is active in, IBA | located in, IEA; ISS
- EHD4 (EH domain containing 4): is active in, IEA
- CTNNB1 (catenin beta 1): is active in, IBA | located in, IEA; ISS
- APC (APC regulator of WNT signaling pathway): colocalizes with, IEA
- SMAD7 (SMAD family member 7): colocalizes with, IEA

Genes annotated directly: is active in, IBA | located in, IEA (48):
A0A8I3QB47, AFDN, AJAP1, CDH10, CDH11, CDH12, CDH13, CDH18, CDH19, CDH2, CDH20, CDH22, CDH24, CDH26, CDH4, CDH5, CDH7, CDH8, CDH9, CDHR1, CTNNA3, DBN1, ESAM, FAT4, FRMD4B,
FRMD5, JCAD, LDB3, LIMD1, LOC102154778, LOC489647, LRRC7, MPP4, NECTIN3, NF2, PARD3B, PDLIM1, PDLIM2, PGM5, PKP1, PKP2, PKP3, PKP4, POF1B, SHROOM1, SHROOM3, VCL, WTIP

Genes annotated directly: located in, IEA (75):
- A0A8I3PVI5
- ADD1 (adducin 1)
- AHI1 (Abelson helper integration site 1)
- AJUBA (ajuba LIM protein)
- ARVCF (ARVCF delta catenin family member)
- BMPR2 (bone morphogenetic protein receptor type 2)
- CCDC85A (coiled-coil domain containing 85A)
- CCDC85B (coiled-coil domain containing 85B)
- CCDC85C (coiled-coil domain containing 85C)
- CDCA3 (cell division cycle associated 3)
- CDH15 (cadherin 15)
- CDH16 (cadherin 16)
- CDH17 (cadherin 17)
- CDH3 (cadherin 3)
- CDH6 (cadherin 6)
- CNOT12 (CCR4-NOT transcription complex subunit 12)
- CRB1 (crumbs cell polarity complex component 1)
- CTNNA1 (catenin alpha 1)
- CTNNA2 (catenin alpha 2)
- CTNND1 (catenin delta 1)
- CTNND2 (catenin delta 2)
- CXADR (CXADR Ig-like cell adhesion molecule)
- CYTH3 (cytohesin 3)
- DSC2 (desmocollin 2)
- DSP (desmoplakin)
- EPB41L4A (erythrocyte membrane protein band 4.1 like 4A)
- EPB41L4B (erythrocyte membrane protein band 4.1 like 4B)
- EPB41L5 (erythrocyte membrane protein band 4.1 like 5)
- ERBIN (erbb2 interacting protein)
- FAT2 (FAT atypical cadherin 2)
- FERMT2 (FERM domain containing kindlin 2)
- FRMD4A (FERM domain containing 4A)
- FRS2 (fibroblast growth factor receptor substrate 2)
- IGSF21 (immunoglobin superfamily member 21)
- JAG1 (jagged canonical Notch ligand 1)
- JUP (junction plakoglobin)
- KIFC3 (kinesin family member C3)
- KLHL24 (kelch like family member 24)
- LRRC1 (leucine rich repeat containing 1)
- MPP3 (MAGUK p55 scaffold protein 3)
- MPP7 (MAGUK p55 scaffold protein 7)
- MYH9 (myosin heavy chain 9)
- MYO1E (myosin IE)
- NDRG1 (N-myc downstream regulated 1)
- NECTIN1 (nectin cell adhesion molecule 1)
- NECTIN4 (nectin cell adhesion molecule 4)
- NEXN (nexilin F-actin binding protein)
- NIBAN2 (niban apoptosis regulator 2)
- NOTCH1 (notch receptor 1)
- NPHP1 (nephrocystin 1)
- PARD3 (par-3 family cell polarity regulator)
- PDLIM3 (PDZ and LIM domain 3)
- PDLIM4 (PDZ and LIM domain 4)
- PDLIM5 (PDZ and LIM domain 5)
- PLPP3 (phospholipid phosphatase 3)
- PTPN3 (protein tyrosine phosphatase non-receptor type 3)
- PTPN4 (protein tyrosine phosphatase non-receptor type 4)
- RND1 (Rho family GTPase 1)
- SCRIB (scribble planar cell polarity protein)
- SH3BP1 (SH3 domain binding protein 1)
- SHROOM4 (shroom family member 4)
- SNAP23 (synaptosome associated protein 23)
- SSX2IP (SSX family member 2 interacting protein)
- TAX1BP3 (Tax1 binding protein 3)
- TBCD (tubulin folding cofactor D)
- TJP2 (tight junction protein 2)
- TLN1 (talin 1)
- TMEM204 (transmembrane protein 204)
- TMEM47 (transmembrane protein 47)
- TMIGD1 (transmembrane and immunoglobulin domain containing 1)
- TNK2 (tyrosine kinase non receptor 2)
- TRPV4 (transient receptor potential cation channel subfamily V member 4)
- TSPAN33 (tetraspanin 33)
- VEZT (vezatin, adherens junctions transmembrane protein)
- ZYX (zyxin)

Genes annotated directly: is active in, IBA (7):
CELSR1, CELSR2, CELSR3, EZR, PVR, RDX, TP53BP2

Further genes annotated to more specific terms (7):
- CAMSAP3 (calmodulin regulated spectrin associated protein family member 3)
- DLG1 (discs large MAGUK scaffold protein 1)
- LIN7A (lin-7 homolog A, crumbs cell polarity complex component)
- LIN7B (lin-7 homolog B, crumbs cell polarity complex component)
- LIN7C (lin-7 homolog C, crumbs cell polarity complex component)
- NECTIN2 (nectin cell adhesion molecule 2)
- PLEKHA7 (pleckstrin homology domain containing A7)
